distal myopathy 4
Homo sapiens, Rat Genome Database disease ontology annotations

A distal myopathy that has material basis in heterozygous mutation in FLNC on 7q32.

Identifier: DOID:0111190
Synonyms: distal ABD-filaminopathy; distal muscular dystrophy 4; distal myopathy with posterior leg and anterior hand involvement; MPD4; WILLIAMS DISTAL MYOPATHY
Parent terms: is a distal myopathy
Evidence codes: IAGP association of genotype and phenotype

Genes annotated directly (4):
- ADCY5 (adenylate cyclase 5): IAGP from ClinVar PMID:25741868
- FLNC (filamin C): IAGP from ClinVar; IAGP from OMIM; IAGP from ClinVar PMID:16199547; 17 more
- FLNC-AS1 (FLNC antisense RNA 1): IAGP from ClinVar PMID:18414213; IAGP from ClinVar PMID:28492532
- FRMD1 (FERM domain containing 1): IAGP from ClinVar PMID:25741868
